Gene list: HP_ABNORMALITY_OF_THE_HYPOTHENAR_EMINENCE
Species: Homo sapiens
Database: MSigDB 2026.2.Hs, Human Phenotype Ontology
Description: Abnormality of the hypothenar eminence. An abnormality of the hypothenar eminence, i.e., of the muscles on the ulnar side of the palm of the hand (i.e., on the side of the little finger). [https://orcid.org/0000-0002-0736-9199]
Exact source: HP:0010486

Members (9):
- AAAS (aladin WD repeat nucleoporin)
- DHRS3 (dehydrogenase/reductase 3)
- TBX5 (T-box transcription factor 5)
- GMPPA (GDP-mannose pyrophosphorylase A)
- TRAPPC11 (trafficking protein particle complex subunit 11)
- NDC1 (NDC1 transmembrane nucleoporin)
- RPL11 (ribosomal protein L11)
- EIF4A3 (eukaryotic translation initiation factor 4A3)
- FGD4 (FYVE, RhoGEF and PH domain containing 4)
